Set: HCFC1-AS1
Species: Homo sapiens
Database: Enrichr library lncHUB lncRNA Co-Expression
Set type: genes whose expression correlates most with the named gene across public RNA-seq samples
Resource: https://amp.pharm.mssm.edu/lnchub/

Genes (100):
PCBP3, GRAP, SLA, USP20, PRMT7, RAG2, PTPRCAP, PSMB11, TMEM131L, ANXA2R, CEP128, HCST, LTB, UBASH3A, ARPP21, SH2D1A, LCK, ELOVL4, SLAMF1, PTPN7, CD8B2, BCL11B, CD1D, TESPA1, CD1A,
TZMP1, CD3G, RNASEH2B, GPSM3, CD3E, ACAP1, C12orf42, RAC2, AIF1, PVRIG, LEF1, TIPE2, STAG3, SIT1, CD7, CXorf65, CIB2, TMIGD2, TBC1D10C, VAV1, GRAP2, ADA, TRAF3IP3, SMPD3, CD2,
OR10R2, PTCRA, GMFG, CDKN2D, CYP2U1, LIMD2, PITPNM2, CD8B, HMHB1, WAS, SH3TC1, ARL5C, CBFA2T3, SNX20, TRAT1, FLT3LG, FAM240C, CD1B, TFDP2, CD247, RASAL3, NFATC3, PPP2R3B, MTRFR, DEF6,
SEPTIN1, SASH3, ZAP70, FAM78A, E2F2, CD3D, MZB1, NAT14, APBB1IP, CD1C, DNTT, CAMK4, CD8A, SH2D7, ACSF3, C17orf67, TCF7, CD99, CARMIL2, CD1E, ARHGAP15, CCR9, LAT, ATP6AP1L, CD6
